Organism: Homo sapiens
Source: miEAA, NPInter mature

microRNAs (98):
hsa-miR-142-3p, hsa-miR-590-3p, hsa-miR-449b-3p, hsa-miR-181c-3p, hsa-miR-410-3p, hsa-miR-455-3p, hsa-miR-298, hsa-miR-548x-3p, hsa-miR-4295, hsa-miR-381-3p, hsa-miR-548l, hsa-miR-33b-3p, hsa-miR-3065-3p, hsa-miR-542-3p, hsa-miR-126-3p, hsa-miR-4328, hsa-miR-613, hsa-miR-200a-5p, hsa-miR-203a-3p, hsa-miR-337-3p, hsa-miR-600, hsa-miR-135b-3p, hsa-miR-211-5p, hsa-miR-1257, hsa-miR-582-3p,
hsa-miR-944, hsa-miR-4262, hsa-miR-4429, hsa-miR-301a-3p, hsa-miR-548g-3p, hsa-miR-940, hsa-miR-4301, hsa-miR-556-3p, hsa-miR-301b-3p, hsa-miR-367-3p, hsa-miR-384, hsa-miR-568, hsa-miR-122-3p, hsa-miR-7-1-3p, hsa-miR-664a-3p, hsa-miR-876-3p, hsa-miR-23a-3p, hsa-miR-130a-3p, hsa-miR-206, hsa-miR-29b-1-5p, hsa-miR-338-3p, hsa-miR-320c, hsa-miR-1303, hsa-miR-181b-5p, hsa-miR-624-3p,
hsa-miR-1207-3p, hsa-miR-4314, hsa-miR-493-3p, hsa-miR-199a-3p, hsa-miR-454-3p, hsa-miR-150-3p, hsa-miR-320b, hsa-miR-92b-3p, hsa-miR-181d-5p, hsa-miR-127-3p, hsa-miR-146a-3p, hsa-miR-217-5p, hsa-miR-656-3p, hsa-miR-548o-3p, hsa-miR-1305, hsa-miR-4272, hsa-miR-138-2-3p, hsa-miR-586, hsa-miR-2053, hsa-miR-544a, hsa-miR-199b-3p, hsa-miR-1-3p, hsa-miR-567, hsa-miR-491-3p, hsa-miR-7-2-3p,
hsa-miR-340-3p, hsa-miR-92a-1-5p, hsa-miR-576-3p, hsa-miR-181a-3p, hsa-miR-548s, hsa-miR-1244, hsa-miR-3173-3p, hsa-miR-141-3p, hsa-miR-300, hsa-miR-654-3p, hsa-miR-494-3p, hsa-miR-144-3p, hsa-miR-320d, hsa-miR-135a-5p, hsa-miR-204-5p, hsa-miR-1323, hsa-miR-25-3p, hsa-miR-545-3p, hsa-miR-363-5p, hsa-miR-5590-3p, hsa-miR-130b-3p, hsa-miR-182-3p, hsa-miR-3167

microRNA set: SELT
